corpus striatum (part 6 of 6)
Mus musculus, Alliance of Genome Resources curated wild-type expression

Identifier: EMAPA:17549
Parent terms: part of telencephalon
Child terms with annotated genes: dorsal striatum (275); ventral striatum (97)
Aspect: anatomical structure

Genes expressed here, continued:
- Ret: (TS28, RT-PCR)
- Fezf2 (Fez family zinc finger 2): (TS26, knock-in reporter) PMID:23144223; (TS23, RNA in situ) PMID:15188439; 3 more
- Marchf3: (TS28, knock-in reporter) PMID:24194600
- Dlgap3: (TS28, western) PMID:20519520
- Tspan18: (TS28, knock-in reporter) PMID:24194600
- Ptk2: (TS28, RT-PCR)
- Igsf21: (TS23, RNA in situ) PMID:21267068
- Adcy2: (TS28, RNA in situ) PMID:16615126; (TS22, RNA in situ) PMID:14681479
- Jak2: (TS28, RT-PCR)
- Hes1: (TS21, RNA in situ) PMID:15618518
- Gcdh: (TS28, RT-PCR)
- Pcca: (TS22, RNA in situ) PMID:14681479
- Uchl1 (ubiquitin carboxy-terminal hydrolase L1): (TS22, RNA in situ) PMID:14681479; (TS28, knock-in reporter) PMID:24194600
- Pom121: (TS28, knock-in reporter) PMID:24194600
- Ivns1abp: (TS23, RNA in situ) PMID:21267068
- Dcaf10: (TS28, knock-in reporter) PMID:24194600
- Nuf2: (TS22, RNA in situ) PMID:14681479
- Tead4: (TS21, RNA in situ) PMID:15618518
- Snrpf: (TS21, RNA in situ) PMID:16033648; (TS27, RNA in situ) PMID:16033648
- Fbxw9: (TS28, knock-in reporter) PMID:24194600
- Dnajb3: (TS28, knock-in reporter) PMID:24194600
- Lsm7: (TS27, RNA in situ) PMID:16033648; (TS21, RNA in situ) PMID:16033648
- Supt5 (suppressor of Ty 5, DSIF elongation factor subunit): (TS27, RNA in situ) PMID:15618518
- Grsf1: (TS21, RNA in situ) PMID:16033648; (TS27, RNA in situ) PMID:16033648
- Prim1: (TS22, RNA in situ) PMID:14681479
- Nkain4: (TS22, RNA in situ) PMID:14681479
- Slc38a10: (TS22, RNA in situ) PMID:14681479
- Fnta: (TS28, RT-PCR)
- Pcsk1n: (TS22, RNA in situ) PMID:14681479
- Erf: (TS21, RNA in situ) PMID:15618518
- Krr1 (KRR1 small subunit processome component): (TS27, RNA in situ) PMID:16033648; (TS21, RNA in situ) PMID:16033648
- Ogdh: (TS22, RNA in situ) PMID:14681479
- Chat (choline O-acetyltransferase): (TS27, immunohistochemistry) PMID:29659809; (TS27, immunohistochemistry) PMID:12642493; 3 more
- Ptms (parathymosin): (TS28, knock-in reporter) PMID:24194600
- Cep126 (centrosomal protein 126): (TS28, knock-in reporter) PMID:24194600
- Rtraf: (TS28, knock-in reporter) PMID:24194600
- Fblim1: (TS21, RNA in situ) PMID:15618518
- Akap1: (TS27, RNA in situ) PMID:16033648; (TS21, RNA in situ) PMID:16033648
- Crbn: (TS28, immunohistochemistry) PMID:20131966; (TS28, RT-PCR) PMID:20131966
- Ywhah: (TS22, RNA in situ) PMID:14681479; (TS28, RT-PCR)
- Cstb: (TS22, RNA in situ) PMID:14681479
- Mtpn: (TS22, RNA in situ) PMID:14681479
- Rbm41: (TS21, RNA in situ) PMID:16033648; (TS27, RNA in situ) PMID:16033648
- Ppa1: (TS22, RNA in situ) PMID:14681479
- Pax1: (TS21, RNA in situ) PMID:15618518
- Slc17a8: (TS23, RNA in situ) PMID:21267068
- Gcsh: (TS22, RNA in situ) PMID:14681479
- Gclm: (TS22, RNA in situ) PMID:11933164
- Arxes1: (TS23, RNA in situ) PMID:21267068
- Got1: (TS22, RNA in situ) PMID:14681479
- Cd7: (TS28, RT-PCR)
- Slc35b4: (TS22, RNA in situ) PMID:14681479
- Rbm11: (TS27, RNA in situ) PMID:16033648; (TS21, RNA in situ) PMID:16033648
- Fzd8: (TS23, RNA in situ) PMID:21267068; (TS22, RNA in situ) PMID:17953485; 2 more
- Dact2: (TS28, knock-in reporter) PMID:24194600
- Rgma: (TS22, RNA in situ) PMID:15053976; (TS22, RNA in situ) PMID:14985445; 3 more
- Cmtr1: (TS21, RNA in situ) PMID:16033648; (TS27, RNA in situ) PMID:16033648
- Ndufv3: (TS22, RNA in situ) PMID:14681479
- Mir7-1: (TS28, northern) PMID:29887379
- Rara: (TS28, RT-PCR); (TS22, immunohistochemistry) PMID:8174226; 5 more
- Dll1: (TS22, RNA in situ) PMID:14681479
- Srp9: (TS28, knock-in reporter) PMID:24194600
- Nid1: (TS28, RT-PCR)
- Dmrtb1: (TS20, RNA in situ) PMID:41630050
- Gpr19 (G protein-coupled receptor 19): (TS28, RT-PCR)
- Mgat4b: (TS22, RNA in situ) PMID:14681479
- Prdm16: (TS21, RNA in situ) PMID:15618518; (TS22, RNA in situ) PMID:19050759
- Srsf5: (TS21, RNA in situ) PMID:16033648; (TS27, RNA in situ) PMID:16033648
- Ccl9: (TS28, RT-PCR)
- Vars1: (TS22, RNA in situ) PMID:14681479
- Slc12a5: (TS23, RNA in situ) PMID:14648690
- Atp5mk: (TS28, knock-in reporter) PMID:24194600
- Aff1: (TS22, RNA in situ) PMID:14681479
- Nxf1 (nuclear RNA export factor 1): (TS27, RNA in situ) PMID:16033648; (TS21, RNA in situ) PMID:16033648
- Ptprd: (TS22, RNA in situ) PMID:14681479; (TS28, western) PMID:27026654
- Pnpt1: (TS27, RNA in situ) PMID:16033648; (TS21, RNA in situ) PMID:16033648
- Elavl2: (TS21, RNA in situ) PMID:16033648; (TS28, RT-PCR)
- Txnip: (TS22, RNA in situ) PMID:14681479
- Plxna3: (TS22, RNA in situ) PMID:14681479; (TS22, RNA in situ) PMID:15661641
- Mis18a (MIS18 kinetochore protein A): (TS22, RNA in situ) PMID:14681479
- Dpp6: (TS23, RNA in situ) PMID:21267068
- Six5: (TS21, RNA in situ) PMID:15618518; (TS22, RNA in situ) PMID:14681479
- Pigq: (TS28, knock-in reporter) PMID:24194600; (TS22, RNA in situ) PMID:14681479
- Fgf3 (fibroblast growth factor 3): (TS22, RNA in situ) PMID:34321999; (TS22, RNA in situ) PMID:14681479; 1 more
- Meis2: (TS21, RNA in situ) PMID:21435555; (TS21, RNA in situ) PMID:15618518; 3 more
- Rilpl2 (Rab interacting lysosomal protein-like 2): (TS28, knock-in reporter) PMID:24194600
- Thra (thyroid hormone receptor alpha): (TS22, RNA in situ) PMID:14681479; (TS28, knock-in reporter) PMID:24194600; 1 more
- mt-Co3: (TS22, RNA in situ) PMID:14681479
- Dsc2: (TS28, RT-PCR)
- Tmem129: (TS28, knock-in reporter) PMID:24194600
- Fbxl13: (TS28, knock-in reporter) PMID:24194600
- Snrnp200: (TS21, RNA in situ) PMID:16033648; (TS27, RNA in situ) PMID:16033648
- Osr2 (odd-skipped related 2): (TS27, RNA in situ) PMID:15618518
- Bbs7: (TS28, knock-in reporter) PMID:24194600
- Trim59: (TS21, RNA in situ) PMID:15618518; (TS28, knock-in reporter) PMID:24194600
- Prim2: (TS22, RNA in situ) PMID:14681479
- Trim9: (TS22, RNA in situ) PMID:14681479; (TS22, RNA in situ) PMID:17953485; 2 more
- Sf3b3: (TS21, RNA in situ) PMID:16033648; (TS27, RNA in situ) PMID:16033648
- Top3a (topoisomerase (DNA) III alpha): (TS21, RNA in situ) PMID:16033648
- Bub1: (TS22, RNA in situ) PMID:14681479
- Adcy1: (TS28, RNA in situ) PMID:15844169; (TS28, RNA in situ) PMID:16615126; 3 more
- Stx2: (TS28, knock-in reporter) PMID:24194600
- Gabrg2: (TS28, western) PMID:20519520
- Ndufa1: (TS22, RNA in situ) PMID:14681479
- Grm8: (TS28, RT-PCR)
- Ces2g: (TS22, RNA in situ) PMID:14681479
- Pkia: (TS22, RNA in situ) PMID:14681479; (TS28, RT-PCR)
- Kcnj14 (potassium inwardly-rectifying channel, subfamily J, member 14): (TS23, RNA in situ) PMID:21267068
- Nrp1: (TS23, RNA in situ) PMID:32561725
- Chmp4b: (TS28, western) PMID:25698751
- Spon1: (TS23, RNA in situ) PMID:10409509
- Flt1: (TS28, RT-PCR)
- Rhod: (TS28, RT-PCR)
- P3h4: (TS22, RNA in situ) PMID:14681479
- Hmg20a: (TS27, RNA in situ) PMID:15618518; (TS21, RNA in situ) PMID:15618518
- Rras: (TS28, RT-PCR)
- Snapin: (TS28, knock-in reporter) PMID:24194600
- Dvl1: (TS25, RNA in situ) PMID:16487141; (TS23, RNA in situ) PMID:21267068; 1 more
- Wdr12: (TS28, knock-in reporter) PMID:24194600
- Eif4h: (TS28, knock-in reporter) PMID:24194600
- Ric8b: (TS28, knock-in reporter) PMID:32392211; (TS28, knock-in reporter) PMID:24194600
- Efnb1: (TS22, RNA in situ) PMID:14681479
- Sdf4 (stromal cell derived factor 4): (TS28, RT-PCR)
- Lrp1: (TS28, knock-in reporter) PMID:24194600
- Pde1b: (TS22, RNA in situ) PMID:17953485; (TS22, RNA in situ) PMID:14681479
- Otud6b: (TS28, knock-in reporter) PMID:28343629; (TS28, knock-in reporter) PMID:24194600
- Comtd1: (TS22, RNA in situ) PMID:14681479
- Etv1: (TS27, RNA in situ) PMID:15618518; (TS21, RNA in situ) PMID:15618518
- Casp3 (caspase 3): (TS23, immunohistochemistry) PMID:28213137
- Grid2 (glutamate receptor, ionotropic, delta 2): (TS28, RT-PCR)
- Atp1a3: (TS28, knock-in reporter) PMID:24194600
- Inka2: (TS28, northern) PMID:26292052
- Stat5a (signal transducer and activator of transcription 5A): (TS28, RT-PCR)
- Atf5: (TS22, RNA in situ) PMID:14681479
- Mxd3: (TS21, RNA in situ) PMID:15618518
- Hspb8: (TS28, RNA in situ) PMID:22213583; (TS22, RNA in situ) PMID:14681479
- Rplp0: (TS28, western) PMID:25261685
- Atp5pd: (TS22, RNA in situ) PMID:14681479
- Hoxd3: (TS21, RNA in situ) PMID:15618518
- Adgra1: (TS28, knock-in reporter) PMID:24194600
- Csf1: (TS28, RT-PCR) PMID:20504948
- Ddx3x: (TS28, RT-PCR); (TS22, RNA in situ) PMID:14681479
- Meis1: (TS27, RNA in situ) PMID:15618518; (TS22, RNA in situ) PMID:34321999; 1 more
- Ipo13: (TS25, immunohistochemistry) PMID:23605716; (TS27, immunohistochemistry) PMID:23605716
- Lmx1a: (TS21, RNA in situ) PMID:15618518
- Nemf: (TS28, knock-in reporter) PMID:24194600
- Pigh: (TS28, knock-in reporter) PMID:24194600
- Hlf: (TS22, RNA in situ) PMID:14681479
- Epas1: (TS28, knock-in reporter) PMID:24194600
- Wnt7a: (TS22, RNA in situ) PMID:17953485; (TS22, RNA in situ) PMID:14681479; 2 more
- Tnip1: (TS28, knock-in reporter) PMID:24194600
- C1galt1: (TS22, RNA in situ) PMID:14681479
- Tcea1: (TS27, RNA in situ) PMID:15618518
- Slc22a6: (TS28, RT-PCR)
- Atp6v0c: (TS22, RNA in situ) PMID:14681479
- Scd1 (stearoyl-Coenzyme A desaturase 1): (TS22, RNA in situ) PMID:14681479
- Uros: (TS22, RNA in situ) PMID:14681479
- Rpl5: (TS27, RNA in situ) PMID:16033648; (TS21, RNA in situ) PMID:16033648
- Rdx (radixin): (TS28, knock-in reporter) PMID:24194600
- Macir: (TS28, knock-in reporter) PMID:24194600
- Nop10: (TS28, knock-in reporter) PMID:24194600
- Zfp740: (TS21, RNA in situ) PMID:15618518
- Cbs: (TS22, RNA in situ) PMID:14681479; (TS20, RNA in situ) PMID:12588964; 1 more
- Ndst4: (TS22, RNA in situ) PMID:14681479
- Plxnb2: (TS22, RNA in situ) PMID:14681479; (TS22, RNA in situ) PMID:15661641
- Plpp1: (TS22, RNA in situ) PMID:14681479
- Sstr1: (TS28, RT-PCR)
- Zfp638: (TS27, RNA in situ) PMID:16033648; (TS21, RNA in situ) PMID:16033648; 1 more
- Ccnl2: (TS22, RNA in situ) PMID:14681479
- Gjd2: (TS28, northern) PMID:11501764
- Fah: (TS22, RNA in situ) PMID:14681479
- Slc23a3: (TS28, RT-PCR)
- Pde4b: (TS22, RNA in situ) PMID:14681479
- Gyg1: (TS28, knock-in reporter) PMID:24194600; (TS22, RNA in situ) PMID:14681479
- Cyp4f13: (TS22, RNA in situ) PMID:14681479
- Cdk1: (TS22, RNA in situ) PMID:14681479
- Drg1: (TS22, RNA in situ) PMID:14681479
- Cntn2: (TS26, western) PMID:29099309; (TS25, immunohistochemistry) PMID:11714688; 1 more
- Dbn1: (TS28, knock-in reporter) PMID:24194600
- Sod1: (TS22, RNA in situ) PMID:14681479
- Arhgap11a: (TS22, RNA in situ) PMID:14681479
- Ptn: (TS28, RT-PCR)
- Chn1: (TS28, knock-in reporter) PMID:24194600
- Tyms: (TS22, RNA in situ) PMID:14681479
- Ggt7: (TS22, RNA in situ) PMID:14681479
- Flot2: (TS28, RT-PCR)
- Stat5b: (TS28, RT-PCR)
- Pcgf1: (TS28, knock-in reporter) PMID:24194600
- Glul: (TS22, RNA in situ) PMID:14681479
- Sfxn1: (TS28, knock-in reporter) PMID:24194600
- Acox1: (TS22, RNA in situ) PMID:14681479
- Mybl1 (Myb proto-oncogene like 1): (TS21, RNA in situ) PMID:15618518
- Agps: (TS22, RNA in situ) PMID:14681479
- Il2rg: (TS28, RT-PCR)
- Pcbp3 (poly(rC) binding protein 3): (TS27, RNA in situ) PMID:16033648; (TS21, RNA in situ) PMID:16033648; 1 more
- Cftr: (TS28, RT-PCR)
- Tlx3: (TS27, RNA in situ) PMID:15618518
- Aldh2: (TS22, RNA in situ) PMID:14681479
- Tial1: (TS27, RNA in situ) PMID:16033648; (TS21, RNA in situ) PMID:16033648
- Camk1d (calcium/calmodulin-dependent protein kinase ID): (TS27, RNA in situ) PMID:17056143; (TS26, RNA in situ) PMID:17056143; 1 more
- Ppargc1a: (TS21, RNA in situ) PMID:16033648; (TS27, RNA in situ) PMID:16033648
- Usp2: (TS28, knock-in reporter) PMID:24194600
- Cd44: (TS28, RT-PCR)
- Atp1a2: (TS22, RNA in situ) PMID:14681479
- Anxa5: (TS28, RT-PCR)
- Ajuba: (TS21, RNA in situ) PMID:15618518
- Dach1: (TS28, knock-in reporter) PMID:24194600
- Kcnj15: (TS22, RNA in situ) PMID:14681479
- Mybbp1a: (TS22, RNA in situ) PMID:14681479
- Maoa: (TS22, RNA in situ) PMID:14681479
- Adcy7: (TS22, RNA in situ) PMID:14681479
- Strbp: (TS21, RNA in situ) PMID:16033648; (TS27, RNA in situ) PMID:16033648
- Mgst3: (TS22, RNA in situ) PMID:14681479
- Ncs1: (TS28, western) PMID:9030700
- Mecom: (TS22, RNA in situ) PMID:14681479
- Cacna1i: (TS28, knock-in reporter) PMID:24194600
- B3galnt1 (UDP-GalNAc:betaGlcNAc beta 1,3-galactosaminyltransferase, polypeptide 1): (TS22, RNA in situ) PMID:14681479
- Gpank1: (TS21, RNA in situ) PMID:16033648; (TS27, RNA in situ) PMID:16033648
- Zfp521: (TS21, RNA in situ) PMID:15618518; (TS27, RNA in situ) PMID:15618518; 2 more
- Zfp516: (TS22, RNA in situ) PMID:14681479
- Strn3: (TS28, knock-in reporter) PMID:24194600
- Cdk11b: (TS22, RNA in situ) PMID:14681479
- Stxbp1: (TS28, western) PMID:32073399; (TS28, knock-in reporter) PMID:24194600
- Serpine2: (TS28, RNA in situ) PMID:8306878; (TS27, RNA in situ) PMID:8306878; 2 more
- Tbk1: (TS22, RNA in situ) PMID:14681479
- Ctdspl2: (TS28, knock-in reporter) PMID:24194600
- Setd6: (TS28, knock-in reporter) PMID:24194600
- Igf2bp1: (TS21, RNA in situ) PMID:16033648
- Sgsm1: (TS28, RT-PCR) PMID:18784308
- Foxj2 (forkhead box J2): (TS22, RNA in situ) PMID:14681479
- Otub1: (TS28, knock-in reporter) PMID:24194600
- Vangl1: (TS25, RNA in situ) PMID:16487141; (TS28, RNA in situ) PMID:16487141
- Nme2: (TS28, western) PMID:25261685; (TS22, RNA in situ) PMID:14681479
- Zbtb18: (TS21, RNA in situ) PMID:15618518
- E4f1: (TS22, RNA in situ) PMID:14681479
- Sel1l3: (TS23, RNA in situ) PMID:21267068
- Smarcb1: (TS21, RNA in situ) PMID:15618518
- Zbtb20: (TS22, RNA in situ) PMID:14681479; (TS22, RNA in situ) PMID:17953485; 1 more
- Cdr1os: (TS28, RT-PCR) PMID:29887379
- Elovl5: (TS22, RNA in situ) PMID:14681479
- Rab40c (Rab40C, member RAS oncogene family): (TS28, knock-in reporter) PMID:24194600
- Slc17a6: (TS28, knock-in reporter) PMID:24194600
- Fpgs: (TS28, RT-PCR)
- Cdh4: (TS28, knock-in reporter) PMID:24194600; (TS26, RNA in situ) PMID:9367432; 1 more
- Ippk: (TS22, RNA in situ) PMID:14681479
- Spats1: (TS28, knock-in reporter) PMID:24194600
- Dnajc3: (TS28, RT-PCR)
- Lig1: (TS22, RNA in situ) PMID:14681479
- Mxi1: (TS21, RNA in situ) PMID:15618518
- Chuk: (TS28, RT-PCR)
- Prpf8: (TS27, RNA in situ) PMID:16033648
- Hsd3b6: (TS22, RNA in situ) PMID:14681479
- A1cf: (TS21, RNA in situ) PMID:16033648; (TS27, RNA in situ) PMID:16033648
- Col4a1: (TS22, RNA in situ) PMID:14681479; (TS28, RT-PCR)
- Kcnma1: (TS28, RT-PCR)
- Glp1r: (TS28, knock-in reporter) PMID:24194600
- Galnt1: (TS22, RNA in situ) PMID:14681479
- Islr2: (TS22, RNA in situ) PMID:14681479
- Sort1: (TS28, knock-in reporter) PMID:24194600
- Frat2: (TS23, RNA in situ) PMID:21267068; (TS22, RNA in situ) PMID:14681479
- Pmel: (TS22, RNA in situ) PMID:14681479
- Arhgap10: (TS22, RT-PCR) PMID:33482876; (TS28, RT-PCR) PMID:33482876; 2 more
- Fgfr1: (TS28, RT-PCR); (TS22, RNA in situ) PMID:16123981; 1 more
- Gars1: (TS22, RNA in situ) PMID:14681479
- Gria2: (TS28, RT-PCR); (TS28, immunohistochemistry) PMID:14980377
- Eef1akmt2: (TS28, knock-in reporter) PMID:24194600
- Trappc10: (TS22, RNA in situ) PMID:14681479
- Hnf1b (HNF1 homeobox B): (TS27, RNA in situ) PMID:15618518; (TS21, RNA in situ) PMID:15618518
- Emc8 (ER membrane protein complex subunit 8): (TS28, knock-in reporter) PMID:24194600
- Robo2 (roundabout guidance receptor 2): (TS22, RNA in situ) PMID:30177526; (TS21, RNA in situ) PMID:21435555; 2 more
- Nherf1: (TS23, RNA in situ) PMID:21267068
- Aco1: (TS22, RNA in situ) PMID:14681479
- Gpx3: (TS28, knock-in reporter) PMID:24194600
- Nxf2: (TS21, RNA in situ) PMID:16033648
- Wdr45: (TS28, western) PMID:34799629
- Rnf112: (TS28, knock-in reporter) PMID:24194600
- Pskh1 (protein serine kinase H1): (TS28, knock-in reporter) PMID:24194600
- Chst1: (TS22, RNA in situ) PMID:14681479
- Pak3: (TS28, western) PMID:33482876
- Polr3e: (TS22, RNA in situ) PMID:14681479
- Alg11: (TS28, knock-in reporter) PMID:24194600
- Prok2: (TS23, RNA in situ) PMID:19030180
- Creld2: (TS28, knock-in reporter) PMID:24194600
- Prkaca: (TS28, RT-PCR); (TS22, RNA in situ) PMID:14681479
- Tgfbr1: (TS22, RNA in situ) PMID:14681479
- Mrm3: (TS28, knock-in reporter) PMID:24194600
- Cnbp: (TS28, RT-PCR); (TS27, RNA in situ) PMID:16033648; 1 more
- Slc6a11: (TS28, RT-PCR)
- Rbm4b: (TS28, knock-in reporter) PMID:24194600
- Atxn2: (TS20, immunohistochemistry) PMID:11471052
- Mrps17: (TS27, RNA in situ) PMID:15618518; (TS21, RNA in situ) PMID:15618518
- Dctd: (TS22, RNA in situ) PMID:14681479
- Kif21a: (TS28, knock-in reporter) PMID:24194600
- Cers5: (TS28, knock-in reporter) PMID:24194600
- Cux2: (TS21, RNA in situ) PMID:15618518
- Mylip: (TS22, RNA in situ) PMID:14681479; (TS28, knock-in reporter) PMID:24194600
- Map1lc3b: (TS21, RNA in situ) PMID:18069693
- Tdrd12: (TS21, RNA in situ) PMID:16033648; (TS27, RNA in situ) PMID:16033648
- Ifit1 (interferon-induced protein with tetratricopeptide repeats 1): (TS22, RNA in situ) PMID:14681479
- Tpgs2: (TS28, knock-in reporter) PMID:24194600
- Gjc3: (TS28, northern) PMID:11501764
- Mtmr1: (TS22, RNA in situ) PMID:14681479
- Atp2a2: (TS28, knock-in reporter) PMID:24194600
- Nkx3-2 (NK3 homeobox 2): (TS22, RNA in situ) PMID:14681479
- Ulk1: (TS26, western) PMID:29099309
- Ttc3: (TS22, RNA in situ) PMID:14681479; (TS21, RNA in situ) PMID:10473140
- Nup37: (TS28, knock-in reporter) PMID:24194600
- Hnrnpa3 (heterogeneous nuclear ribonucleoprotein A3): (TS21, RNA in situ) PMID:16033648; (TS27, RNA in situ) PMID:16033648
- Shh: (TS22, RNA in situ) PMID:14681479; (TS22, RNA in situ) PMID:12837627; 2 more
- Paqr7: (TS28, knock-in reporter) PMID:24194600
- Fxr2: (TS21, RNA in situ) PMID:16033648; (TS27, RNA in situ) PMID:16033648
- Pou6f1: (TS21, RNA in situ) PMID:15618518
- Slc9d1: (TS28, knock-in reporter) PMID:24194600
- Polr2h: (TS22, RNA in situ) PMID:14681479
- Pigs: (TS22, RNA in situ) PMID:14681479
- Acsl6 (acyl-CoA synthetase long-chain family member 6): (TS22, RNA in situ) PMID:14681479
- Dnajc16: (TS28, knock-in reporter) PMID:24194600
- Chmp3: (TS28, knock-in reporter) PMID:24194600
- Septin1 (septin 1): (TS28, western) PMID:32146512
- Nrn1l: (TS28, RT-PCR) PMID:18265009
- Cp: (TS28, knock-in reporter) PMID:24194600; (TS28, RT-PCR)
- Btf3: (TS27, RNA in situ) PMID:15618518; (TS22, RNA in situ) PMID:14681479; 1 more
- Dnajc15: (TS28, knock-in reporter) PMID:24194600
- Camk2a: (TS23, RNA in situ) PMID:21267068; (TS28, RT-PCR)
- Cntn3: (TS22, RNA in situ) PMID:14681479
- Ppp1r16b: (TS28, RNA in situ) PMID:12638124
- Galk1: (TS22, RNA in situ) PMID:14681479
- Prpf40a: (TS22, RNA in situ) PMID:14681479
- Pcdh17: (TS22, RNA in situ) PMID:14681479
- Hprt1: (TS22, RNA in situ) PMID:14681479
- Gad1: (TS22, RNA in situ) PMID:14975719; (TS23, RNA in situ) PMID:19030180; 6 more
- Adar: (TS28, knock-in reporter) PMID:24194600; (TS22, RNA in situ) PMID:14681479; 2 more
- Elk3: (TS22, RNA in situ) PMID:14681479
- Vil1: (TS28, RT-PCR)
- Rarg: (TS24, immunohistochemistry) PMID:8174226; (TS24, RNA in situ) PMID:15269172; 3 more
- Zfhx3: (TS27, RNA in situ) PMID:15618518; (TS21, RNA in situ) PMID:15618518
- Foxe3: (TS22, RNA in situ) PMID:14681479
- Ntn1: (TS23, RNA in situ) PMID:32561725; (TS26, knock-in reporter) PMID:21545793; 10 more
- Mcm7: (TS28, RT-PCR); (TS22, RNA in situ) PMID:14681479
- Lsm3: (TS21, RNA in situ) PMID:16033648
- Nsdhl: (TS22, RNA in situ) PMID:14681479
- Polr1d: (TS22, RNA in situ) PMID:14681479
- Fadd: (TS28, RT-PCR)
- Steap2: (TS28, knock-in reporter) PMID:24194600
- Pde8a: (TS28, knock-in reporter) PMID:24194600
- Ascl1: (TS21, RNA in situ) PMID:8217843; (TS21, RNA in situ) PMID:15618518; 2 more
- Fam120b: (TS28, knock-in reporter) PMID:24194600
- Sfrp2: (TS22, RNA in situ) PMID:14681479; (TS23, RNA in situ) PMID:21267068
- Arf2: (TS28, western) PMID:38227057; (TS28, immunohistochemistry) PMID:38227057
- Igf2bp3: (TS21, RNA in situ) PMID:16033648
- Manf (mesencephalic astrocyte-derived neurotrophic factor): (TS28, immunohistochemistry) PMID:18718866; (TS27, immunohistochemistry) PMID:18718866; 2 more
- Foxp1 (forkhead box P1): (TS26, immunohistochemistry) PMID:32561725; (TS26, immunohistochemistry) PMID:19007770; 27 more
- Cnot4: (TS27, RNA in situ) PMID:16033648; (TS21, RNA in situ) PMID:16033648
- Penk: (TS28, RT-PCR); (TS28, RT-PCR) PMID:16865686; 10 more
- Plcd4: (TS28, knock-in reporter) PMID:24194600
- Pou3f2 (POU domain, class 3, transcription factor 2): (TS22, RNA in situ) PMID:14681479; (TS21, RNA in situ) PMID:15618518; 1 more
- Zfp62: (TS21, RNA in situ) PMID:8808410
- Pabpc1: (TS27, RNA in situ) PMID:16033648; (TS21, RNA in situ) PMID:16033648
- Insm1: (TS22, RNA in situ) PMID:14681479
- Srsf4: (TS27, RNA in situ) PMID:16033648; (TS21, RNA in situ) PMID:16033648
- Cyp2u1 (cytochrome P450, family 2, subfamily u, polypeptide 1): (TS28, knock-in reporter) PMID:24194600
- Nrcam: (TS22, RNA in situ) PMID:14681479
- Plk4 (polo like kinase 4): (TS28, RT-PCR)
- Slc61a1: (TS28, RT-PCR) PMID:27272503
- Dstyk: (TS23, RNA in situ) PMID:21267068
- Septin5: (TS22, RNA in situ) PMID:14681479; (TS28, immunohistochemistry) PMID:14614146
- Gstz1: (TS22, RNA in situ) PMID:14681479
- Bhlhe22: (TS22, RNA in situ) PMID:14681479
- Il12a (interleukin 12a): (TS28, knock-in reporter) PMID:24194600
- Gpam: (TS22, RNA in situ) PMID:14681479
- Sstr2: (TS28, RT-PCR)
- Arid1a: (TS22, RNA in situ) PMID:14681479; (TS21, RNA in situ) PMID:15618518; 1 more
- Myb: (TS22, RNA in situ) PMID:14681479
- Tkt: (TS28, western) PMID:25261685; (TS28, RT-PCR); 1 more
- Asb8: (TS28, knock-in reporter) PMID:24194600
- Kidins220 (kinase D-interacting substrate 220): (TS28, western) PMID:22048169; (TS26, western) PMID:22048169
- Kdm4a: (TS21, RNA in situ) PMID:15618518
- Hnrnph1: (TS21, RNA in situ) PMID:16033648; (TS27, RNA in situ) PMID:16033648; 1 more
- Cnot1 (CCR4-NOT transcription complex, subunit 1): (TS22, RNA in situ) PMID:14681479
- Bckdhb (branched chain ketoacid dehydrogenase E1, beta polypeptide): (TS22, RNA in situ) PMID:14681479
- Taf6: (TS28, knock-in reporter) PMID:24194600
- Prkn: (TS28, immunohistochemistry) PMID:15063093; (TS27, RNA in situ) PMID:15063093; 2 more
- Lrrc49: (TS28, knock-in reporter) PMID:24194600
- Abcd2: (TS22, RNA in situ) PMID:14681479
- Kmt2a: (TS21, RNA in situ) PMID:15618518
- Klf10: (TS20, RT-PCR) PMID:20201061; (TS24, RT-PCR) PMID:20201061; 2 more
- Ca12: (TS22, RNA in situ) PMID:14681479
- B4galnt1 (beta-1,4-N-acetyl-galactosaminyl transferase 1): (TS22, RNA in situ) PMID:14681479
- Zfp39: (TS21, RNA in situ) PMID:15618518
- Coasy: (TS22, RNA in situ) PMID:14681479
- Rnaset2b: (TS28, knock-in reporter) PMID:24194600
- Jarid2: (TS22, RNA in situ) PMID:14681479
- Nudt2: (TS22, RNA in situ) PMID:14681479
- Cep250: (TS28, RT-PCR)
- Slc15a2 (solute carrier family 15 (H+/peptide transporter), member 2): (TS22, RNA in situ) PMID:14681479
- Ace: (TS28, RT-PCR)
- Gata1: (TS22, RNA in situ) PMID:14681479
- Fkbp3: (TS22, RNA in situ) PMID:14681479
- Nup133: (TS28, knock-in reporter) PMID:24194600
- Arhgap5: (TS22, RNA in situ) PMID:17953485; (TS22, RNA in situ) PMID:14681479
- Cbx5 (chromobox 5): (TS22, RNA in situ) PMID:14681479
- Pip5k1c: (TS28, knock-in reporter) PMID:24194600
- Dtx1: (TS22, RNA in situ) PMID:14681479; (TS22, RNA in situ) PMID:17953485
- Neto1: (TS21, RNA in situ) PMID:15464227
- Gcat: (TS22, RNA in situ) PMID:14681479
- Tacc3: (TS21, RNA in situ) PMID:15618518
- Macroh2a1: (TS22, RNA in situ) PMID:14681479
- Cyfip2: (TS26, western) PMID:38981622
- Ctnna2: (TS22, RNA in situ) PMID:14681479
- Pde3a: (TS22, RNA in situ) PMID:14681479
- Cenpf: (TS22, RNA in situ) PMID:14681479
- Mfsd8: (TS28, knock-in reporter) PMID:24194600
- Stra6: (TS24, RNA in situ) PMID:9203140
- Lhx2: (TS21, RNA in situ) PMID:15618518; (TS22, RNA in situ) PMID:17953485; 1 more
- Isl1: (TS27, RNA in situ) PMID:15618518; (TS22, immunohistochemistry) PMID:14627641; 7 more
- Rft1: (TS28, knock-in reporter) PMID:24194600
- Rbm34: (TS28, knock-in reporter) PMID:24194600
- Ckap4: (TS28, knock-in reporter) PMID:24194600
- Mcrs1: (TS28, knock-in reporter) PMID:24194600
- Apobec3: (TS22, RNA in situ) PMID:14681479
- Plcl2: (TS22, RNA in situ) PMID:14681479
- Aff4: (TS22, RNA in situ) PMID:14681479
- Kcnab2: (TS28, RT-PCR)
- Hdc: (TS22, RNA in situ) PMID:14681479
- Lhx4: (TS22, RNA in situ) PMID:14681479; (TS21, RNA in situ) PMID:15618518
- Agk: (TS22, RNA in situ) PMID:14681479
- Ptbp1: (TS21, RNA in situ) PMID:16033648
- Akna (AT-hook transcription factor): (TS22, RNA in situ) PMID:14681479
- Nf2: (TS22, RNA in situ) PMID:14681479
- Rwdd2b: (TS21, RNA in situ) PMID:10729227
- Omg: (TS28, immunohistochemistry) PMID:19892785
- Arglu1 (arginine and glutamate rich 1): (TS28, RT-PCR) PMID:30698747
- Zfp346: (TS28, knock-in reporter) PMID:24194600
- Cd2 (CD2 antigen): (TS28, RT-PCR)
- Ccng1: (TS28, RT-PCR)

Further genes annotated to more specific terms (122):
- 4933409K07Rik (RIKEN cDNA 4933409K07 gene)
- Ablim2 (actin-binding LIM protein 2)
- Ablim3 (actin binding LIM protein family, member 3)
- Actn2 (actinin alpha 2)
- Acvrl1 (activin A receptor, type II-like 1)
- Adgre5 (adhesion G protein-coupled receptor E5)
- Ahi1 (Abelson helper integration site 1)
- Alk (anaplastic lymphoma kinase)
- Axl (AXL receptor tyrosine kinase)
- B3galt5 (UDP-Gal:betaGlcNAc beta 1,3-galactosyltransferase, polypeptide 5)
- Bsg (basigin)
- C030029H13Rik (Riken cDNA C030029H13 gene)
- Cacna1c (calcium channel, voltage-dependent, L type, alpha 1C subunit)
- Cacna2d3 (calcium channel, voltage-dependent, alpha2/delta subunit 3)
- Cacng4 (calcium channel, voltage-dependent, gamma subunit 4)
- Camk2n1 (calcium/calmodulin-dependent protein kinase II inhibitor 1)
- Camk2n1os
- Capn5 (calpain 5)
- Cartpt (CART prepropeptide)
- Casp12 (caspase 12)
- Cbln1 (cerebellin 1 precursor protein)
- Ccm2 (cerebral cavernous malformation 2)
- Celsr2 (cadherin, EGF LAG seven-pass G-type receptor 2)
- Chst3 (carbohydrate sulfotransferase 3)
- Clstn1 (calsyntenin 1)
- Cntn5 (contactin 5)
- Ctnnd2 (catenin delta 2)
- Cul5 (cullin 5)
- Cygb (cytoglobin)
- Dmd (dystrophin, muscular dystrophy)
- En1 (engrailed 1)
- Eomes (eomesodermin)
- Fam120a (family with sequence similarity 120, member A)
- Fam124b (family with sequence similarity 124, member B)
- Fam89b (family with sequence similarity 89, member B)
- Fez1 (fasciculation and elongation protein zeta 1)
- Flrt2 (fibronectin leucine rich transmembrane protein 2)
- Flrt3 (fibronectin leucine rich transmembrane protein 3)
- Fosl2 (fos-like antigen 2)
- Frs2 (fibroblast growth factor receptor substrate 2)
- Frs3 (fibroblast growth factor receptor substrate 3)
- Fzd1 (frizzled class receptor 1)
- Gabbr1 (gamma-aminobutyric acid type B receptor subunit 1)
- Gabra4 (gamma-aminobutyric acid type A receptor subunit alpha 4)
- Gabrg3 (gamma-aminobutyric acid type A receptor, subunit gamma 3)
- Gpr12 (G-protein coupled receptor 12)
- Gpr151 (G protein-coupled receptor 151)
- Gpr26 (G protein-coupled receptor 26)
- Gpr3 (G-protein coupled receptor 3)
- Gpr37 (G protein-coupled receptor 37)
- Gpr85 (G protein-coupled receptor 85)
- Grik5 (glutamate receptor, ionotropic, kainate 5 (gamma 2))
- Grk5 (G protein-coupled receptor kinase 5)
- Grm7 (glutamate receptor, metabotropic 7)
- Gtf2ird1 (general transcription factor II I repeat domain-containing 1)
- Hint1 (histidine triad nucleotide binding protein 1)
- Jph3 (junctophilin 3)
- Jph4 (junctophilin 4)
- Kat5 (K(lysine) acetyltransferase 5)
- Kcnh5 (potassium voltage-gated channel, subfamily H (eag-related), member 5)
- Kcnk2 (potassium channel, subfamily K, member 2)
- Kcnq2 (potassium voltage-gated channel, subfamily Q, member 2)
- Kif17 (kinesin family member 17)
- Kirrel3 (kirre like nephrin family adhesion molecule 3)
- Kmt5b (lysine methyltransferase 5B)
- Krit1 (KRIT1, ankyrin repeat containing)
- Lats2 (large tumor suppressor 2)
- Lingo1 (leucine rich repeat and Ig domain containing 1)
- Lmbr1l (limb region 1 like)
- Lmo3 (LIM domain only 3)
- Ltk (leukocyte tyrosine kinase)
- Mapk4 (mitogen-activated protein kinase 4)
- Mapkapk2 (MAP kinase-activated protein kinase 2)
- Mir181b-1 (microRNA 181b-1)
- Mir181b-2 (microRNA 181b-2)
- Mirlet7d (microRNA let7d)
- Mrtfa (myocardin related transcription factor A)
- Ms4a3 (membrane-spanning 4-domains, subfamily A, member 3)
- Mtmr2 (myotubularin related protein 2)
- Neto2 (neuropilin (NRP) and tolloid (TLL)-like 2)
- Npas2 (neuronal PAS domain protein 2)
- Opalin (oligodendrocytic myelin paranodal and inner loop protein)
- Pantr1 (POU domain, class 3, transcription factor 3 adjacent noncoding transcript 1)
- Pcdh11x (protocadherin 11 X-linked)
- Pcdh7 (protocadherin 7)
- Pcdhga12 (protocadherin gamma subfamily A, 12)
- Pdcd10 (programmed cell death 10)
- Phactr3 (phosphatase and actin regulator 3)
- Piezo1 (piezo-type mechanosensitive ion channel component 1)
- Pip4k2b (phosphatidylinositol-5-phosphate 4-kinase, type II, beta)
- Pip5k1b (phosphatidylinositol-4-phosphate 5-kinase, type 1 beta)
- Ppard (peroxisome proliferator activator receptor delta)
- Ppm1f (protein phosphatase 1F (PP2C domain containing))
- Prkar1a (protein kinase, cAMP dependent regulatory, type I, alpha)
- Prkar2b (protein kinase, cAMP dependent regulatory, type II beta)
- Racgap1 (Rac GTPase-activating protein 1)
- Rgs4 (regulator of G-protein signaling 4)
- Rgs9 (regulator of G-protein signaling 9)
- Rnf7 (ring finger protein 7)
- Rtl1 (retrotransposon Gaglike 1)
- Rtn4rl1 (reticulon 4 receptor-like 1)
- Ryr1 (ryanodine receptor 1, skeletal muscle)
- Ryr3 (ryanodine receptor 3)
- Scg5 (secretogranin V)
- Scn4b (sodium channel, type IV, beta)
- Sema4f (sema domain, immunoglobulin domain (Ig), TM domain, and short cytoplasmic domain)
- Serpinb6a (serine (or cysteine) peptidase inhibitor, clade B, member 6a)
- Sez6 (seizure related gene 6)
- Slc40a1 (solute carrier family 40 (iron-regulated transporter), member 1)
- Slc6a4 (solute carrier family 6 (neurotransmitter transporter, serotonin), member 4)
- Slc7a8 (solute carrier family 7 (cationic amino acid transporter, y+ system), member 8)
- Slc9a6 (solute carrier family 9 (sodium/hydrogen exchanger), member 6)
- Snca (synuclein, alpha)
- Sorcs1 (sortilin-related VPS10 domain containing receptor 1)
- Sorcs3 (sortilin-related VPS10 domain containing receptor 3)
- Synpr (synaptoporin)
- Timeless (timeless circadian clock 1)
- Tpp1 (tripeptidyl peptidase I)
- Tspan5 (tetraspanin 5)
- Ulk4 (unc-51-like kinase 4)
- Wiz (widely-interspaced zinc finger motifs)
- Znrd2 (zinc ribbon domain containing 2)
